# mir-153

Organism: Homo sapiens
Source: miEAA, miRBase Family precursor

microRNAs (2):
hsa-mir-153-1 hsa-mir-153-2
